# BIPHENYLBORONIC ACID

Organism: Homo sapiens
Source: Probes & Drugs

Targets (7):
- CA2 (carbonic anhydrase 2): biochemical pActivity 5.35
- MGLL (monoglyceride lipase): biochemical pActivity 4.72
- CA1 (carbonic anhydrase 1): biochemical pActivity 5.43
- NCE103: biochemical pActivity 5.11
- FAAH (fatty acid amide hydrolase): biochemical pActivity 7.68
- LYPLA1 (lysophospholipase 1): biochemical pActivity 4.77
- LYPLA2 (lysophospholipase 2): biochemical pActivity 5.45
